GO term: endothelial tip cell fate specification
Species: Macaca mulatta
Database: Gene Ontology annotations
Description: The process involved in the specification of identity of an endothelial tip cell. Once specification has taken place, a cell will be committed to differentiate down a specific pathway if left in its normal environment. An endothelial tip cell is a specialized endothelial cell localized to the leading edge of an angiogenic sprout that senses extracellular signals and guides the directed growth of blood vessels.
Identifier: GO:0097102
Synonyms: angiogenic tip cell fate specification
Parent terms: is a blood vessel endothelial cell fate specification; part of sprouting angiogenesis
Aspect: biological process
Evidence codes: IEA electronic annotation

Genes annotated directly (1):
- DLL1 (delta like canonical Notch ligand 1): involved in, IEA
